PMC8034723-pone.0248984.s003.xlsx-BRCA-highELF4 Up Genes-Hugo Symbol
Homo sapiens, Enrichr library Rummagene signatures

Study: PMC8034723
Set type: gene sets mined from supplementary tables of open-access papers
Resource: https://rummagene.com/

Labelled up (259):
SPRR2G, PPP4R3C, WNT7A, MC3R, TRIM43, AMY2B, KCNB2, LCE3A, PHOX2B, MMP12, ZNF536, SPOCK3, SEC14L3, PRR23C, NKX2-6, LCE3C, TRIM64C, AQP4, FOXG1, ALPG, FCAMR, TSPYL1, KRTAP9-4, CT47A3, ZNF735,
IL1A, CD5L, MUC16, CACNG5, NRSN1, H2BC1, GABRA4, SCRG1, DEFB103A, LIN28B, CRH, MYF6, DEFB103B, KRTAP9-3, TRIM51G, MYO3A, SPRR2B, RFX4, CFHR1, GHRHR, HNF1B, CT47A6, LCE3B, TRIM64, ZNF679,
CSF2, CT47B1, CT47A4, FAM151A, ATCAY, CT47A1, LGR5, RALYL, SLC28A2, SOX1, GALNTL5, DPYSL5, CT47A9, FGFBP1, PSAPL1, SFTPC, IL36G, CT47A12, LCN15, AWAT1, SERPINB4, ZP2, GDA, PAX5, KRT6A,
AGXT, ROS1, LCE3E, IL17F, SERPINB3, NMU, SPIB, SLCO1B1, SLCO1B3, LCE3D, ALPP, TMEM72, CT47A7, CACNG2, REG1A, C4BPA, PRSS12, TRIM64B, TLX3, TSGA13, CT47A8, NKX6-2, OR4F15, ATP12A, KRT79,
SPACA7, RTL9, S100A7P3, PRR23B, KRTAP19-3, SCGB1A1, FCRL2, ORM1, FEV, DEFB4B, HELT, ACAN, SLCO1B7, HAND1, CT47A5, ALKAL1, TBXT, PLA2G4E, CYP2F1, DEFB4A, TRIM49B, TRIM10, GLP2R, FOLR2, TMEM95,
CR1L, AKR1B10, TRIM49D1, DRGX, TRIM49, CTXN3, KRTAP9-9, TSPYL6, OR6K3, DDX4, S100A2, FNDC7, HEPHL1, HTR3A, IL21, CABP2, OTUD6A, KRTAP9-6, TRIM49D2, KRT39, TRIML2, NEUROD1, ANXA8, PIRT, SPRR2E,
S100A7, CNPY1, FADS6, SERPINB13, SLC26A9, CCKBR, CPA4, IDO1, ACY3, CDH4, IHH, DSG1, KRT6B, FOXR1, POU4F1, SLC6A5, CYP2F2P, CASP14, PDCL2, FOLR3, FABP7, AADACL3, ONECUT3, IL22RA2, MUC21,
SPRR2D, AKR1B15, LHX5, OR3A3, ANXA8L1, FXYD4, SLC15A1, CFHR2, RXFP2, CT47C1, LIM2, LCN8, ACSM2B, KLHDC7B, IL36RN, TRIM51, OR6C6, CPLX3, COX8C, AMY1B, CCL25, MMP20, USH1C, ACP7, SLC17A6,
KRT6C, SPRR2A, DEFA5, OR2T6, KCNA4, KRT16, KRTAP9-8, PRSS55, CLDN16, LHX3, PRR23A, MYBPHL, AMY2A, FSD2, VRTN, ORM2, ZNF722, OTOP1, HSPB3, ZNF486, KRTAP9-7, SLC6A15, AMY1A, AMY1C, SPATA19,
CD209, FATE1, PLSCR5, KRTAP9-2, ALPI, CLDN18, ZFP42, SPRR1B, BNC1, ACSM2A, HTR3B, TMEM207, SYNPR, CR2, CR1, KRT75, TRIM49C, CT47A2, TRIM77, FCRL1, REG1B, PDX1, FOXA2, ZNF506, CT47A11,
S100A7A, OR3A1, ST8SIA3, ATP2B3, SPRR2F, CT47A10, TRIM43B, KLK7, CALCA
